# PMC10164992-Table 2.xlsx-ERBB2 Co mutations-Gene ERBB2

Organism: Homo sapiens
Source: Enrichr library Rummagene kinases
Set type: gene sets mined from supplementary tables of open-access papers
Resource: https://rummagene.com/

Genes (353):
BABAM1, RAD54B, TET2, KIF1B, NTRK3, CCNE1, NTRK1, AKT1, PRDM1, PRKCI, PTEN, FLCN, RNF43, ARID2, RRAGC, NKX2-1, FANCG, INHBA, SPEN, POLD1, PRF1, CSF1R, NSD1, IKZF1, RYBP,
TET1, FANCA, RECQL4, TNFRSF14, CDK12, GREM1, KMT2A, GRIN2A, CYLD, ERCC5, SOS1, CTCF, IRS2, NFE2L2, POLE, FGFR2, EGFR, EED, SDHAF2, CREBBP, SH2B3, FGFR4, GLI1, EXO1, DDB2,
DCLRE1C, EPHA7, CDK6, SMARCE1, HOXB13, TCF7L1, ABL1, MLH1, MGA, FLT3, PPP4R2, PLCG2, FANCC, RAC1, MAP2K4, PDPK2P, XPC, LIG4, HGF, AURKA, CCND2, SYNE1, TCF7L2, DDR2, KEAP1,
TSC2, CDK8, FAT1, MSH3, RHOA, FGF3, ATR, MDC1, SPTA1, AXIN1, NEGR1, PREX2, NBN, BAP1, TOP2A, RET, RASA1, XPO1, TRAF7, EXT1, PRKD1, TCF3, SMARCB1, PTPRT, KRAS,
TP53BP1, DICER1, LRP1B, NOTCH4, AKT2, CDKN1A, NR0B1, PRPF40B, SF1, RBBP8, PIK3C2G, MED12, KMT2D, PGR, FAN1, ERBB2, SMYD3, HSP90AA1, GATA6, ZRSR2P1, PTCH1, PDPK1, GNAS, JAK2, RAD21,
CBFA2T3, BIRC3, TSHZ3, PTPRD, KIT, PPM1D, PHOX2B, STAT6, BRCC3, PDCD1, ETV4, PDCD1LG2, EPHA3, PRKCZ, KAT6A, TLR4, ANKRD11, TNFAIP3, CRLF2, MYOD1, RICTOR, ALOX12B, ATRX, EP300, FGFR3,
HNF1A, FLT4, MYCLP1, KCNIP1, RAD50, IRS1, BRAF, ARID1A, APC, NPM1, KDR, NCOR1, CEBPA, GNA11, DNMT3A, SRC, TERT, PALB2, RPS6KB2, RINT1, TENT5C, GLI2, EPHB1, PIK3CG, ALK,
ARHGAP35, HSP90AA4P, UPF1, PMS2, KMT2C, ERCC6, SETD2, PMS1, SPOP, GBA1, ARFRP1, CBFB, PTPN11, YAP1, IDH1, PTK2B, CTNNB1, SMAD4, GATA3, CHEK2, GALNT12, NPRL3, ADGRA2, ZFHX3, NSD2,
CARD11, ABCB11, GATA2, NOTCH2, CRTC1, CDH1, PIK3R2, KMT2B, NRAS, PTPN14, BTK, BRCA2, AR, REL, RAF1, KCNQ1, JAK3, USP28, MTOR, CDKN1B, ZRSR2, HRAS, GPC3, RPA1, PIK3R1,
CADM2, ZNF217, USP8, ERCC2, MECOM, PRKN, FOXA1, PRPF8, SLC25A13, PNRC1, DCUN1D1, GATA1, NTRK2, INPPL1, ERBB4, TSC1, SOX9, TGFBR2, PPP2R1A, BCORL1, PIK3CA, SF3B1, CUX1, EZH2, CIITA,
CBL, SLIT2, SDHC, CDKN2A, STAG2, MYD88, DROSHA, BCL2L12, PBRM1, MYCL, GLI3, MDM2, LMO1, RB1, NSD3, SPRED1, BRCA1, UROD, ABRAXAS1, CCND3, COL7A1, STK11, MAPK1, SH2D1A, XRCC1,
PRKDC, MCL1, NTHL1, RBM10, NFKBIZ, FOXL2, SETBP1, FANCI, RAD51C, RANBP2, NOTCH1, PLK2, SMO, RARA, ERF, MSH6, MEN1, ARAF, AGO2, BRD3, DOCK8, CDC73, RUNX1, NF2, FLT1,
BRIP1, POLQ, MITF, DDB1, SDHA, PIK3CB, RIF1, NF1, FANCM, PDGFRB, FBXW7, RAD51, ESR1, JAK1, PTPRS, AMER1, IKBKE, KDM6A, SOX2, SMARCA4, PDGFRA, CDK4, EPHA5, ERBB3, NOTCH3,
CIC, STAT5B, MAP3K1, BCOR, STK40, IGF1R, TP53, RPTOR, CSF3R, EZH1, MPL, SNCAIP, SLX4, ASXL1, SMAD2, UIMC1, MCM8, ETV1, TP63, ETV5, CDKN1C, ARID1B, NUF2, FAT3, BCL6,
TMPRSS2, ATM, ACVR1

Study: PMC10164992
